# personality disorder

Organism: Homo sapiens
Source: Harmonizome dataset DISEASES Text-mining Gene-Disease Association Evidence Scores
Set type: disease
Association: gene-disease associations from automated text-mining of biomedical literature
Measurement: association by text-mining

A disease of mental health that involve long-term patterns of thoughts and behaviors that cause serious problems with relationships and work. (Human Disease Ontology, DOID_1510)

Genes (170):
ZAN, SLC6A4, MAOA, HTR1B, CLPS, FLNA, TPH1, HTR2A, SMPD1, TMPRSS9, GOLPH3, CGA, DRD2, NAA50, COMT, ANKK1, GABRA6, DRD4, GAN, SLC6A3, GABRB2, OXT, TXLNG, HTR2C, HTR1A,
TRH, GABRA1, ALDH2, GABRA2, ANK3, COL25A1, NXF5, GRIK3, ATG4C, GABRG2, NXF1, SPAG5, PEG10, APBA3, AVEN, ELP1, NXF2B, NXF2, HTR3B, TENM4, NPAS4, CACNA1C, MRPL49, MAOB, NPS,
AVPR1A, NINJ2, BDNF, POMC, NR3C1, APBA2, FOXJ2, NRXN3, SLITRK1, OXTR, SULT4A1, FDXR, PNP, KNTC1, LBR, DRD3, GRIN2B, ARHGAP32, SMUG1, AMY1C, AMY1A, AMY1B, SNAP25, ADH1B, CRH,
TPH2, CORT, SHB, PSAT1, DBI, ZNF804A, RNASE2, SCN9A, DRD5, STOM, NTRK2, DDC, SLC45A2, ARHGAP1, PRL, HLCS, NPEPPS, CLOCK, ADAR, SPSB1, HOXD13, MRI1, AGPS, SRPX2, BCO1,
LPP, BMP2K, APP, CHRM2, FGD1, FKBP5, LSS, KLHL27, MCF2, SRMS, CHRNA5, GLS2, CEACAM8, HTR3A, GNB1, GABBR1, ADCY2, CHD7, TXNL4B, RXFP3, OPRM1, CRLF1, CCKAR, NCR3, TNFRSF14,
NTSR1, ARRB1, GNB3, GAS6, TPT1, FMR1, ADO, LEP, MFGE8, BCKDHA, IL6, SCN3A, HMBS, IDS, HSD11B2, MAEA, NR1I2, ADAMTS2, CTSB, SLC2A1, NDUFS7, PRSS3, LYVE1, MCM8, NOG,
SHBG, SLC1A2, MMP12, GRIA1, TWNK, GNA15, F2, DNAH8, ILK, SLC5A8, SCN8A, KMT2A, MPIG6B, ATXN3, GNA11, TACR1, GATA4, PYY, TNF, CA2
